# gga-miR-1812-5p

Organism: Gallus gallus
Source: miRDB v6.0
Method: targets predicted by MirTarget, scored from 50 to 100; a score above 80 is most likely real

Predicted targets, score 80 to 90 (238):
TGFBI, NKD1, ZNF236, NFKBIZ, ELK3, BNIP2, IRF1, GPD1L, CDK18, CBR4, TNFAIP6, HMCN1, TNFSF4, CCSER1, MGEA5, CADM2, PLEKHH2, TBL1XR1, CDK19, PCNX1, SCN3A, SLMAP, CCN3, PSMC3IP, USP8,
UBXN7, ADAM22, SBNO2, SV2C, TRAPPC2L, GRIA2, ADGRB3, BTBD6, C1QTNF6, SLC35A3, MSRB3, ANO1, CSRNP1, EPC1, ZNF521, GAK, PARG, RAB3C, PALM2AKAP2, RGMB, ZBTB18, SEMA4D, ARHGAP44, NCBP3, LIN7C,
OSBP2, PRELP, BRSK1, STAG2, USP6NL, NFAT5, OSBPL3, ZNF532, SLC8A1, ERICH1, RPS6KB1, TMEM47, PKD1, REEP2, LZTS3, KLF7, MARCHF5, EPS8, PACSIN1, LIN7A, PIBF1, SYTL3, GOLPH3, BMPR2, FOXF2,
HSPA5, TMEM184B, PEDS1, LIMO1, GLI2, GNL3, STRN3, STXBP5, LARP4, WWP1, ATP5E, VEGFD, SPTLC1, CNTFR, BCL7A, TFB2M, GRAMD1B, NRXN1, PCGF3, PAFAH1B1, RASGEF1A, UGCG, HOMER1, AACS, FBXO47,
CREBRF, IRF6, MNT, LYAR, KDM6A, CNGA3, TGFBR2, CHMP2B, TRAPPC6A, CLOCK, STK4, FBXO30, BEND7, KCNJ4, SLC6A1, TATDN3, KCNA5, LEUTX, MYNN, RIF1, LOC427400, FNIP2, MTX3, CALHM2, CTNND1,
CLSTN2, VPS26A, PROSER2, CEP128, GID8, CNTN3, DIEXF, FADD, VCAN, CD36, PAX2, SYNE3, SIRT1, MYO1E, ENPP1, FGFR3, HTT, FGF7, CAPN9, PCDH8, NECAP1, BMS1, SYNJ1, FGD4, EPHA6,
CCDC88B, SGCD, SEPTIN9, NXPH2, PBRM1, JMJD1C, KRT6A, EP300, UBE2W, FBN2, TFAP2B, SNTG1, STRBP, COPS7A, ARHGAP24, SLC25A29, FOXO1, TAF8, FAM171A1, CLVS2, CGNL1, GNB4, ARHGAP19, DPH6, RC3H1,
MAPK10, TCF20, BMPER, COPE, TAF13, TCERG1, FHIP2A, GLRB, RABGGTB, TRPS1, LRAT, PCK1, SKIL, LARP1B, WDR62, L3MBTL3, CACNB2, LBR, ATCAY, DNAL4, C9orf78, LYPD6, PPIF, CHMP5, FST,
NUFIP1, CYP7A1, GRIK4, HCFC2, MAN1A2, MORC4, DSG2, PDGFRA, TLK1, PDE5A, ETNK1, PAPD5, AMPH, AKAP6, HCN1, SYTL5, DGKD, CD200R1B, MAP3K7, IFRD1, TTBK2, AGTPBP1, ADRA1D, COX20, ASAP1,
ACOD1, RPS6KA5, SLITRK6, RARB, SPRED1, HECTD3, TMEM165, ABHD2, EDEM3, PACSIN2, DEK, TBC1D12, PTN

Predicted targets, score 90 to 100 (163):
MEOX2, EPS15, CNTN5, RHPN2, SNAP91, PTPRB, BRMS1L, HDAC1, GTF2B, ZFYVE1, ERLEC1, DLL1, CREBBP, COL11A1, TSHZ1, ATRN, WNT5B, KCNH5, GSC, TLL2, SFRP2, NAA15, MBNL1, PRDM11, KPNA1,
CEP97, ZCCHC24, PRPF4B, MAP4K3, ARL8A, FZD8, PRKX, TRIM63, NR4A3, GABRA2, PAPPA, MPP7, TFAP2A, BNC2, EMP2, PIM3, ICK, NETO2, SALL1, HOOK3, ELAVL4, DOCK9, IMPG1, VSNL1, TMEM178B,
PHF12, SYT1, GPR50, PDZRN3, THAP1, SMOC1, RNF44, WIPI2, DAGLA, BDNF, SNRK, PITPNB, TEC, NALCN, SULT4A1, GABPA, CD81, ZBTB34, SSBP2, PREX1, ATXN1, TMEM161B, VEZF1, GSK3A, DAPK1,
SALL3, GRHL1, TMCC1, SYNGR3, ING3, SUN1, AMOTL1, LRRC7, PRRX1, TM9SF3, TMEM150B, C16orf52, PTPN3, MTF2, LRCH1, ROBO2, PRKCD, ELAVL2, SAMD4A, GLIS1, FAM126B, FBXL14, SUSD6, TJP1, FRMPD4,
KAT6A, GRID1, AQP3, BCL6, VAMP4, FNBP1, TENT5A, PIAS1, MEF2A, COX16, MEGF9, ATL2, LMO3, NBEAL1, CAPN6, NPY, CAB39, LIN54, MAN1A1, INPP5A, ERMARD, LRP6, RC3H2, ERBIN, MFSD2A,
ZNF608, LEMD3, STARD13, COL24A1, ROCK2, IARS2, SLC13A2, DACH1, FBXO34, NMRK2, ZNF292, ZDHHC8, FAM135A, HNF1B, GRIN2A, NCSTN, BOD1L1, NOX4, TOB1, ADAM9, FGFRL1, SLC38A2, INO80D, DNAJC6, SHOC2,
RTN4, WTIP, DLL4, ATAD1, HOPX, FLI1, XKR6, CDC42BPA, CCDC88A, MSANTD2, ARV1, ZNF385D, TCF12

Transcript models since retired from RefSeq, score 80 or more (360):
NM_001031236, XM_003640755, XM_003641695, XM_004935191, XM_004935194, XM_004935581, XM_004936544, XM_004936887, XM_004936888, XM_004936892, XM_004937046, XM_004937339, XM_004937687, XM_004937688, XM_004937722, XM_004937723, XM_004937725, XM_004937731, XM_004937965, XM_004938271, XM_004939175, XM_004939804, XM_004941236, XM_004941237, XM_004941238,
XM_004941239, XM_004941529, XM_004942673, XM_004942746, XM_004942813, XM_004944723, XM_004944983, XM_004945565, XM_004947466, XM_004948741, XM_004949217, XM_004949410, XM_004949695, XM_015273860, XM_015273863, XM_015273871, XM_015274672, XM_015275130, XM_015275234, XM_015275255, XM_015275300, XM_015275311, XM_015275834, XM_015275846, XM_015275870,
XM_015275962, XM_015275963, XM_015275967, XM_015276108, XM_015276109, XM_015277030, XM_015277123, XM_015277124, XM_015277237, XM_015277246, XM_015277279, XM_015277606, XM_015277608, XM_015277610, XM_015277691, XM_015278017, XM_015278020, XM_015278204, XM_015278205, XM_015278509, XM_015278518, XM_015278520, XM_015278687, XM_015278728, XM_015278767,
XM_015278775, XM_015278844, XM_015278895, XM_015278901, XM_015278902, XM_015278976, XM_015278977, XM_015278979, XM_015278981, XM_015279006, XM_015279424, XM_015279732, XM_015279875, XM_015279889, XM_015280040, XM_015280203, XM_015280248, XM_015280300, XM_015280306, XM_015280307, XM_015280309, XM_015280483, XM_015280485, XM_015280557, XM_015280558,
XM_015280559, XM_015280560, XM_015280562, XM_015280736, XM_015280996, XM_015281313, XM_015281320, XM_015281327, XM_015281331, XM_015281412, XM_015281413, XM_015281416, XM_015281417, XM_015281443, XM_015281499, XM_015281831, XM_015281832, XM_015281833, XM_015281836, XM_015281838, XM_015281916, XM_015282415, XM_015282785, XM_015282814, XM_015282815,
XM_015282905, XM_015282943, XM_015282946, XM_015283042, XM_015283134, XM_015283135, XM_015283352, XM_015283384, XM_015283438, XM_015283439, XM_015283441, XM_015283442, XM_015283443, XM_015283444, XM_015283445, XM_015283446, XM_015283447, XM_015283448, XM_015283449, XM_015283450, XM_015283569, XM_015283570, XM_015283571, XM_015283627, XM_015284293,
XM_015284294, XM_015284303, XM_015284639, XM_015284640, XM_015284641, XM_015284642, XM_015284643, XM_015284644, XM_015284645, XM_015284647, XM_015284649, XM_015284650, XM_015284651, XM_015284652, XM_015284653, XM_015284654, XM_015284655, XM_015284656, XM_015284658, XM_015284659, XM_015284660, XM_015284661, XM_015284687, XM_015284688, XM_015284689,
XM_015284690, XM_015284730, XM_015284736, XM_015284737, XM_015284802, XM_015284837, XM_015284942, XM_015284946, XM_015285370, XM_015285396, XM_015285423, XM_015285483, XM_015286149, XM_015286151, XM_015286152, XM_015286154, XM_015286169, XM_015286601, XM_015286602, XM_015286603, XM_015286604, XM_015286605, XM_015286606, XM_015286609, XM_015286869,
XM_015286870, XM_015286871, XM_015287191, XM_015287192, XM_015287193, XM_015287271, XM_015287518, XM_015287519, XM_015287520, XM_015287521, XM_015287522, XM_015287523, XM_015287594, XM_015287631, XM_015287771, XM_015287902, XM_015288006, XM_015288007, XM_015288100, XM_015288398, XM_015288520, XM_015288579, XM_015288580, XM_015288634, XM_015288652,
XM_015288654, XM_015288661, XM_015288662, XM_015288673, XM_015288794, XM_015288799, XM_015288805, XM_015288813, XM_015288825, XM_015289009, XM_015289010, XM_015289465, XM_015289467, XM_015289468, XM_015289636, XM_015289726, XM_015289870, XM_015289871, XM_015289883, XM_015290091, XM_015290375, XM_015290427, XM_015290428, XM_015290433, XM_015290532,
XM_015290534, XM_015290535, XM_015290536, XM_015290537, XM_015290538, XM_015290539, XM_015290540, XM_015290541, XM_015290855, XM_015290856, XM_015290857, XM_015290860, XM_015290861, XM_015290948, XM_015290950, XM_015290952, XM_015291089, XM_015291090, XM_015291091, XM_015291092, XM_015291093, XM_015291426, XM_015291427, XM_015291508, XM_015291728,
XM_015291986, XM_015292018, XM_015292021, XM_015292023, XM_015292124, XM_015292451, XM_015292479, XM_015292480, XM_015292584, XM_015292585, XM_015292586, XM_015292588, XM_015292752, XM_015293018, XM_015293019, XM_015293020, XM_015293022, XM_015293023, XM_015293025, XM_015293026, XM_015293027, XM_015293028, XM_015293030, XM_015293032, XM_015293033,
XM_015293034, XM_015293035, XM_015293036, XM_015293037, XM_015293038, XM_015293039, XM_015293158, XM_015293258, XM_015293465, XM_015293903, XM_015293904, XM_015293906, XM_015294014, XM_015294053, XM_015294062, XM_015294444, XM_015294578, XM_015295250, XM_015295787, XM_015297005, XM_015297006, XM_015297009, XM_015297010, XM_015297152, XM_015297153,
XM_015297154, XM_015297543, XM_015297545, XM_015297546, XM_015298051, XM_015298053, XM_015298054, XM_015298528, XM_015298532, XM_015298535, XM_015298548, XM_015298556, XM_015298560, XM_015298564, XM_015298573, XM_015298594, XM_015298603, XM_015298609, XM_015298613, XM_015298618, XM_015298628, XM_015299146, XM_015299835, XM_015300112, XM_015300792,
XM_015301418, XM_413790, XM_413799, XM_416117, XM_416410, XM_417506, XM_420631, XM_421853, XM_421964, XM_422162
